microRNA set: postsynaptic neurotransmitter receptor diffusion trapping (GO:0098970)
Species: Mus musculus
Database: miEAA, GO Annotations indirect mature

microRNAs (25):
- mmu-miR-136-5p
- mmu-miR-146a-5p
- mmu-miR-146b-5p
- mmu-miR-148a-3p
- mmu-miR-148b-3p
- mmu-miR-149-5p
- mmu-miR-152-3p
- mmu-miR-15a-5p
- mmu-miR-223-3p
- mmu-miR-24-3p
- mmu-miR-3071-5p
- mmu-miR-30e-5p
- mmu-miR-340-5p
- mmu-miR-343
- mmu-miR-34b-5p
- mmu-miR-3961
- mmu-miR-466d-5p
- mmu-miR-466i-5p
- mmu-miR-466k
- mmu-miR-466l-5p
- mmu-miR-541-5p
- mmu-miR-669b-5p
- mmu-miR-758-3p
- mmu-miR-760-5p
- mmu-miR-9-5p
